microRNA set: Rai14
Species: Mus musculus
Database: miEAA, miRTarBase mature

microRNAs (1):
- mmu-miR-124-3p
